Organism: Homo sapiens
Source: Enrichr library ARCHS4 Kinases Coexp
Set type: genes whose expression correlates most with the named gene across public RNA-seq samples
Resource: http://amp.pharm.mssm.edu/archs4

Genes (299):
ABCA7, ACAP1, ADAM8, ADCY7, ADGRE1, ADGRE2, ADGRE5, ADPGK, ADPRH, AIF1, AKNA, ALOX5, AOAH, AP5B1, APBB1IP, ARAP1, ARHGAP25, ARHGAP27, ARHGAP30, ARHGAP4, ARHGAP45, ARHGAP9, ARHGDIB, ARHGEF1, ARHGEF2,
ARHGEF6, ARRB2, ATG16L2, ATP2A3, BANK1, BLK, BLNK, BTLA, C11orf21, C19orf38, CARD11, CARD8, CAT, CBFA2T3, CCDC69, CCDC88B, CCND3, CD180, CD19, CD22, CD244, CD37, CD48, CD53, CD74,
CD79A, CD84, CDC42SE1, CFP, CHST11, CIITA, CLEC12A, CLEC17A, CNPY3, CORO1A, CSF2RB, CSK, CTB-133G6.1, CTD-2207O23.3, CTSS, CYBA, CYBB, CYBC1, CYTH1, CYTH4, DAPP1, DBNL, DEF6, DENND1C, DENND3,
DENND4B, DOCK11, DOCK2, DOCK8, DOK3, DPEP2, EFHD2, EHBP1L1, ELF1, EMILIN2, EVI2B, FAM117A, FAM78A, FCER2, FCGR2B, FCGR2C, FCHSD2, FCMR, FCRL1, FCRLA, FERMT3, FES, FGD2, FGD3, FGR,
FLI1, FMNL1, FNBP1, GAPT, GATA1, GMIP, GNAI2, GPSM3, GRAP, GRB2, GRK2, GRK6, HCK, HCLS1, HHEX, HK3, HLA-B, HLA-DMA, HLA-DMB, HLA-DOA, HLA-DOB, HLA-DPA1, HLA-DPB1, HLA-DQB1, HLA-DRA,
HLA-DRB1, HLA-DRB3, HLA-DRB4, HLA-E, HSH2D, HVCN1, ICAM3, IGHD, IKZF1, IL10RA, IL16, IL17RA, IL4R, INPP5D, IRAK3, IRF2, IRF5, IRF8, ITGA4, ITGAM, ITGB2, ITSN2, KCNAB2, KIAA0040, KLF13,
LAIR1, LAPTM5, LAT2, LCP1, LCP2, LGALS9, LILRB1, LIMD2, LMO2, LRCH4, LRRC25, LSP1, LST1, LY75, LYL1, LYN, MACROH2A1, MAN2B1, MAP4K1, MAX, MBNL1, MCL1, MFNG, MFSD1, MICAL1,
MOB3A, MPEG1, MPP1, MS4A1, MSN, MYD88, MYO15B, MYO1F, MYO1G, MYO9B, NBEAL2, NCF1, NCF1B, NCF1C, NCF2, NCF4, NCOA4, NFE2, NLRC4, NOD2, NRROS, NUP210, OSCAR, P2RX1, P2RX5,
P2RY8, PARVG, PAX5, PIK3AP1, PIK3CD, PIK3CG, PIK3R5, PIK3R6, PILRA, PLCB2, PLEK, PLEKHA2, PLEKHO1, PLEKHO2, PPM1M, PPP1R18, PPP1R9B, PPP6R1, PRKCB, PRKCD, PRMT2IP, PSD4, PSTPIP2, PTAFR, PTK2B,
PTPN18, PTPN6, RAB37, RAC2, RAPGEF1, RASGRP2, RASSF1, RASSF2, RASSF5, RCSD1, RELT, RGS14, RGS19, RHOG, RIN3, RNASET2, RP11-330H6.5, RP11-488L18.4, RP11-564A8.8, RPS6KA1, SASH3, SELL, SEPTIN6, SH3BP1, SHKBP1,
SIGLEC10, SIGLEC9, SIPA1, SKAP2, SLC12A6, SMAP2, SP140, SPI1, SPN, STAT5A, STAT6, STX11, STXBP2, SYK, TAGLN2, TALDO1, TBC1D10C, TBXAS1, TCIRG1, TEP1, TFEB, TFEC, TGFB1, THEMIS2, TIPE2,
TLN1, TLR1, TLR6, TLR8, TMC6, TMC8, TNFRSF14, TNFRSF1B, TNFSF13, TPP1, TRIM38, TRPV2, TSPAN32, TTC7A, TYK2, UBA7, UNC13D, UNC93B1, VASP, VAV1, VSIR, WAS, WDFY4, WIPF1

Set: BTK human kinase ARCHS4 coexpression
